dTDP-rhamnose biosynthetic process
Pseudomonas aeruginosa PAO1, Gene Ontology annotations

The chemical reactions and pathways resulting in the formation of dTDP-rhamnose, a substance composed of rhamnose in glycosidic linkage with deoxyribosylthymine diphosphate.

Identifier: GO:0019305
Synonyms: dTDP-rhamnose anabolism; dTDP-rhamnose biosynthesis; dTDP-rhamnose formation; dTDP-rhamnose synthesis
Parent terms: is a nucleotide-sugar biosynthetic process
Aspect: biological process
Evidence codes: IBA biological aspect of ancestor; IDA direct assay; IEA electronic annotation; ISS sequence or structural similarity

Genes annotated directly (5):
- rmlB (dTDP-D-glucose 4,6-dehydratase): involved in, ISS PMID:11065359
- rmlC (dTDP-4-dehydrorhamnose 3,5-epimerase): involved in, IDA PMID:17046787; IBA; IEA
- rmlA (glucose-1-phosphate thymidylyltransferase): involved in, ISS PMID:11065359
- PA4069 (hypothetical protein): involved in, IBA; IEA
- rmlD (dTDP-4-dehydrorhamnose reductase): involved in, IBA; IEA; ISS PMID:11065359
